Organism: Danio rerio
Source: Alliance of Genome Resources disease annotations
Evidence codes: IEA electronic annotation

Associated genes (4):
- abca4a (ATP binding cassette subfamily A member 4a): implicated via orthology, IEA based on Abca4 (Mmu)
- abca4b (ATP binding cassette subfamily A member 4b): implicated via orthology, IEA based on Abca4 (Mmu)
- elovl4a (ELOVL fatty acid elongase 4a): implicated via orthology, IEA based on ELOVL4 (Hsa), Elovl4 (Mmu)
- elovl4b (ELOVL fatty acid elongase 4b): implicated via orthology, IEA based on ELOVL4 (Hsa), Elovl4 (Mmu)

Further genes annotated to more specific terms (4):
prom1a prom1b rdh8a rdh8b

Disease: Stargardt disease
An age related macular degeneration that is characterized by progressive vision loss usually to the point of legal blindness.
Identifier: DOID:0050817
Synonyms: juvenile macular degeneration; Stargardt's disease; Stargardt macular degeneration; STGD
Parent terms: is a age related macular degeneration
Child terms with annotated genes: Stargardt disease 3 (2); Stargardt disease 4 (2); Stargardt disease 5 (2); Stargardt disease 1 (2)
